laminin binding
Bos taurus, Gene Ontology annotations

Binding to a laminin, a major glycoprotein constituent of the basement membrane of cells.

Identifier: GO:0043236
Parent terms: is a protein binding; is a extracellular matrix binding
Child terms with annotated genes: laminin-1 binding (3)
Aspect: molecular function
Evidence codes: IBA biological aspect of ancestor; IDA direct assay; IEA electronic annotation; ISS sequence or structural similarity

Genes annotated directly (6):
- ADGRG6 (adhesion G protein-coupled receptor G6): enables, IBA
- DAG1 (dystroglycan 1): enables, IDA PMID:8798547; IEA
- LGALS1 (galectin 1): enables, IBA
- GPC1 (glypican 1): enables, ISS
- ITGB1 (integrin subunit beta 1): contributes to, IBA
- RPSA (ribosomal protein SA): enables, IEA; ISS PMID:8452943

Genes annotated directly: enables, IEA (8):
- ACHE (acetylcholinesterase)
- AGRN (agrin)
- CTSS (cathepsin S)
- NID1 (nidogen 1)
- PLEKHA2 (pleckstrin homology domain containing A2)
- SSC5D (scavenger receptor cysteine rich family member with 5 domains)
- THBS1 (thrombospondin 1)
- TINAGL1 (tubulointerstitial nephritis antigen like 1)

Further genes annotated to more specific terms (2):
SHH, PXDN
